Gene set: GOBP_SECRETORY_GRANULE_ORGANIZATION
Species: Mus musculus
Database: MSigDB 2026.2.Mm, GO biological process
Description: secretory granule organization
Exact source: GO:0033363

Members (88):
- Abca1 (ATP-binding cassette, sub-family A member 1)
- Abcg1 (ATP binding cassette subfamily G member 1)
- Acrbp (proacrosin binding protein)
- Actl7a (actin-like 7a)
- Actl9 (actin-like 9)
- Agfg1 (ArfGAP with FG repeats 1)
- Agfg2 (ArfGAP with FG repeats 2)
- Ap1b1 (adaptor protein complex AP-1, beta 1 subunit)
- Ap1g1 (adaptor protein complex AP-1, gamma 1 subunit)
- Ap1m1 (adaptor-related protein complex AP-1, mu subunit 1)
- Ap1s1 (adaptor protein complex AP-1, sigma 1)
- Ap1s2 (adaptor-related protein complex 1, sigma 2 subunit)
- Ap1s3 (adaptor-related protein complex AP-1, sigma 3)
- Ap3b1 (adaptor-related protein complex 3, beta 1 subunit)
- Ap3d1 (adaptor-related protein complex 3, delta 1 subunit)
- Ap3m1 (adaptor-related protein complex 3, mu 1 subunit)
- Ap3s1 (adaptor-related protein complex 3, sigma 1 subunit)
- Ap3s2 (adaptor-related protein complex 3, sigma 2 subunit)
- Aqp1 (aquaporin 1)
- AU040320 (expressed sequence AU040320)
- Baiap3 (BAI1-associated protein 3)
- Bloc1s3 (biogenesis of lysosomal organelles complex-1, subunit 3)
- Bloc1s6 (biogenesis of lysosomal organelles complex-1, subunit 6, pallidin)
- Ccdc136 (coiled-coil domain containing 136)
- Ccdc28a (coiled-coil domain containing 28A)
- Ccdc38 (coiled-coil domain containing 38)
- Ccdc42 (coiled-coil domain containing 42)
- Cep70 (centrosomal protein 70)
- Cep78 (centrosomal protein 78)
- Cfap65 (cilia and flagella associated protein 65)
- Chn2 (chimerin 2)
- Creb1 (cAMP responsive element binding protein 1)
- Cylc1 (cylicin, basic protein of sperm head cytoskeleton 1)
- Cylc2 (cylicin, basic protein of sperm head cytoskeleton 2)
- Dcaf17 (DDB1 and CUL4 associated factor 17)
- Dtnbp1 (dystrobrevin binding protein 1)
- Eqtn (equatorin, sperm acrosome associated)
- Fam209 (family with sequence similarity 209)
- Fsip1 (fibrous sheath-interacting protein 1)
- Garin1a (golgi associated RAB2 interactor 1A)
- Garin1b (golgi associated RAB2 interactor 1B)
- Garin3 (golgi associated RAB2 interactor 3)
- Hid1 (HID1 domain containing)
- Hps1 (HPS1, biogenesis of lysosomal organelles complex 3 subunit 1)
- Hps3 (HPS3, biogenesis of lysosomal organelles complex 2 subunit 1)
- Hps4 (HPS4, biogenesis of lysosomal organelles complex 3 subunit 2)
- Hps5 (HPS5, biogenesis of lysosomal organelles complex 2 subunit 2)
- Hps6 (HPS6, biogenesis of lysosomal organelles complex 2 subunit 3)
- Izumo3 (IZUMO family member 3)
- Kcne1 (potassium voltage-gated channel, Isk-related subfamily, member 1)
- Lyst (lysosomal trafficking regulator)
- Mfsd14a
- Mfsd6l (major facilitator superfamily domain containing 6-like)
- Mta1 (metastasis associated 1)
- Mycbpap (MYCBP associated protein)
- Nbeal2 (neurobeachin-like 2)
- Nectin2 (nectin cell adhesion molecule 2)
- Osbp (oxysterol binding protein)
- Pafah1b1 (platelet-activating factor acetylhydrolase, isoform 1b, subunit 1)
- Pdcl2 (phosducin-like 2)
- Pfn4 (profilin family, member 4)
- Pla2g3 (phospholipase A2, group III)
- Pln (phospholamban)
- Poc1b (POC1 centriolar protein B)
- Rab1a (RAB1A, member RAS oncogene family)
- Rab38 (RAB38, member RAS oncogene family)
- Rfx2 (regulatory factor X, 2 (influences HLA class II expression))
- Sec23ip (Sec23 interacting protein)
- Serpine2 (serine (or cysteine) peptidase inhibitor, clade E, member 2)
- Slc35d3 (solute carrier family 35, member D3)
- Slc9a8 (solute carrier family 9 (sodium/hydrogen exchanger), member 8)
- Snx19 (sorting nexin 19)
- Sox30 (SRY (sex determining region Y)-box 30)
- Spaca1 (sperm acrosome associated 1)
- Spink2 (serine peptidase inhibitor, Kazal type 2)
- Sppl2c (signal peptide peptidase 2C)
- Srgn (serglycin)
- Syt4 (synaptotagmin IV)
- Tbc1d20 (TBC1 domain family, member 20)
- Tbpl1 (TATA box binding protein-like 1)
- Tmf1 (TATA element modulatory factor 1)
- Tmprss12 (transmembrane (C-terminal) protease, serine 12)
- Unc13d (unc-13 homolog D)
- Vps13b (vacuolar protein sorting 13B)
- Vps33b (vacuolar protein sorting 33B)
- Zfp385a (zinc finger protein 385A)
- Zpbp (zona pellucida binding protein)
- Zpbp2 (zona pellucida binding protein 2)
